STAT1 (signal transducer and activator of transcription 1) (part 3 of 5)
Homo sapiens, TFLink, small- and large-scale evidence

Targets, continued:
ITGA3, ITGA4, ITGA5, ITGA6, ITGA7, ITGA9, ITGAD, ITGAE, ITGAL, ITGAM, ITGAV, ITGAX, ITGB1, ITGB1BP1, ITGB2, ITGB3, ITGB3BP, ITGB4, ITGB5, ITGB6, ITGB7, ITGB8, ITIH1, ITIH4, ITK,
ITLN2, ITM2A, ITM2B, ITM2C, ITPA, ITPK1, ITPKA, ITPKB, ITPKC, ITPR1, ITPR2, ITPR3, ITPRID2, ITPRIP, ITPRIPL1, ITPRIPL2, ITSN1, ITSN2, IVD, IVL, IVNS1ABP, IWS1, IZUMO1, IZUMO4, JADE1,
JADE2, JADE3, JAG1, JAG2, JAGN1, JAK1, JAK2, JAK3, JAKMIP2, JAKMIP3, JAM3, JAML, JARID2, JAZF1, JDP2, JHY, JKAMP, JMJD1C, JMJD4, JMJD6, JMJD7, JMJD8, JMY, JOSD1, JOSD2,
JPH2, JPH4, JPT1, JPT2, JRK, JRKL, JSRP1, JTB, JUN, JUNB, JUND, JUP, KALRN, KANK1, KANK2, KANK3, KANK4, KANSL1, KANSL1L, KANSL2, KANSL3, KANTR, KARS1, KASH5, KAT14,
KAT2A, KAT2B, KAT5, KAT6A, KAT6B, KAT7, KAT8, KATNA1, KATNAL1, KATNAL2, KATNB1, KATNBL1, KATNIP, KAZALD1, KAZN, KBTBD11, KBTBD13, KBTBD2, KBTBD3, KBTBD4, KBTBD6, KBTBD7, KBTBD8, KCMF1, KCNA2,
KCNA3, KCNA7, KCNAB1, KCNAB2, KCNAB3, KCNB1, KCNC1, KCNC3, KCNC4, KCND1, KCND2, KCND3, KCNE1, KCNE2, KCNE3, KCNG1, KCNG3, KCNG4, KCNH1, KCNH2, KCNH3, KCNH4, KCNH5, KCNH6, KCNH7,
KCNH8, KCNIP2, KCNIP3, KCNIP4, KCNJ10, KCNJ11, KCNJ12, KCNJ15, KCNJ18, KCNJ2, KCNJ4, KCNJ5-AS1, KCNJ6, KCNJ8, KCNK1, KCNK12, KCNK13, KCNK17, KCNK3, KCNK4, KCNK5, KCNK6, KCNMA1, KCNMB1, KCNMB2,
KCNMB4, KCNN1, KCNN4, KCNQ1, KCNQ2, KCNQ3, KCNQ4, KCNQ5, KCNS2, KCNT1, KCNV1, KCP, KCTD1, KCTD10, KCTD11, KCTD12, KCTD13, KCTD14, KCTD15, KCTD16, KCTD17, KCTD18, KCTD19, KCTD2, KCTD20,
KCTD21, KCTD3, KCTD4, KCTD5, KCTD6, KCTD7, KCTD8, KCTD9, KDELR1, KDELR2, KDELR3, KDF1, KDM1A, KDM1B, KDM2A, KDM2B, KDM3A, KDM3B, KDM4A, KDM4B, KDM4C, KDM4D, KDM5A, KDM5B, KDM5C,
KDM5D, KDM6A, KDM6B, KDM7A, KDM8, KDSR, KEAP1, KEL, KGD4, KHDC1, KHDC4, KHDRBS1, KHDRBS2, KHDRBS3, KHK, KHNYN, KHSRP, KIAA0040, KIAA0232, KIAA0319, KIAA0319L, KIAA0513, KIAA0586, KIAA0753, KIAA0825,
KIAA0930, KIAA1143, KIAA1191, KIAA1217, KIAA1328, KIAA1586, KIAA1614, KIAA1671, KIAA1755, KIAA1958, KIAA2013, KICS2, KIDINS220, KIF11, KIF13A, KIF13B, KIF14, KIF15, KIF16B, KIF17, KIF18A, KIF18B, KIF19, KIF1A, KIF1B,
KIF1C, KIF20A, KIF20B, KIF21A, KIF21B, KIF22, KIF23, KIF26A, KIF27, KIF2A, KIF2C, KIF3A, KIF3B, KIF3C, KIF4A, KIF5B, KIF6, KIF7, KIF9, KIFAP3, KIFBP, KIFC1, KIFC2, KIFC3, KIN,
KIRREL3, KISS1R, KIT, KIZ, KLC1, KLC2, KLC3, KLC4, KLF1, KLF10, KLF11, KLF13, KLF15, KLF16, KLF2, KLF3, KLF4, KLF5, KLF6, KLF7, KLF8, KLHDC1, KLHDC10, KLHDC2, KLHDC3,
KLHDC4, KLHDC7B, KLHDC8B, KLHDC9, KLHL11, KLHL12, KLHL17, KLHL18, KLHL2, KLHL20, KLHL21, KLHL22, KLHL23, KLHL24, KLHL25, KLHL26, KLHL27, KLHL28, KLHL29, KLHL3, KLHL32, KLHL35, KLHL36, KLHL40, KLHL41,
KLHL42, KLHL5, KLHL6, KLHL7, KLHL8, KLHL9, KLK10, KLK11, KLK15, KLK2, KLK6, KLK9, KLLN, KLRB1, KLRC2, KLRC4, KLRC4-KLRK1, KLRD1, KLRG1, KLRG2, KLRK1, KMO, KMT2A, KMT2B, KMT2C,
KMT2D, KMT2E, KMT5A, KMT5B, KMT5C, KNDC1, KNL1, KNOP1, KNSTRN, KNTC1, KPNA1, KPNA2, KPNA3, KPNA4, KPNA5, KPNA6, KPNA7, KPNB1, KPRP, KPTN, KRABD2, KRABD3, KRABD4, KRABD5, KRAS,
KRCC1, KREMEN1, KREMEN2, KRI1, KRIT1, KRR1, KRT10, KRT10-AS1, KRT13, KRT15, KRT16, KRT17, KRT18, KRT222, KRT36, KRT4, KRT5, KRT6A, KRT7, KRT77, KRT78, KRT79, KRT8, KRT80, KRTAP10-10,
KRTAP10-7, KRTAP12-3, KRTAP16-1, KRTAP5-10, KRTAP5-5, KRTCAP2, KRTCAP3, KRTDAP, KSR1, KTI12, KTN1, KXD1, KYAT1, KYAT3, KYNU, L1TD1, L2HGDH, L3HYPDH, L3MBTL1, L3MBTL2, L3MBTL3, L3MBTL4, LACC1, LACTB, LACTB2,
LAD1, LAG3, LAGE3, LAIR1, LAMA2, LAMA3, LAMA4, LAMA5, LAMB1, LAMB2, LAMB3, LAMB4, LAMC1, LAMC2, LAMC3, LAMP1, LAMP2, LAMP3, LAMP5, LAMTOR1, LAMTOR2, LAMTOR3, LAMTOR4, LAMTOR5, LANCL1,
LANCL2, LAP3, LAPTM4A, LAPTM4B, LAPTM5, LARGE1, LARP1, LARP1B, LARP4, LARP4B, LARP6, LARP7, LARS1, LARS2, LAS1L, LASP1, LASP1NB, LAT, LAT2, LATS1, LATS2, LAX1, LAYN, LBH, LBHD1,
LBR, LBX2, LCA5, LCA5L, LCAT, LCE3A, LCE3E, LCLAT1, LCMT1, LCMT2, LCN10, LCN12, LCN2, LCN6, LCN8, LCNL1, LCOR, LCORL, LCP1, LCP2, LCTL, LDAF1, LDAH, LDB1, LDB2,
LDB3, LDHA, LDHB, LDHC, LDHD, LDLR, LDLRAD3, LDLRAD4, LDLRAP1, LEF1, LEFTY1, LEKR1, LEMD1, LEMD2, LEMD3, LENG1, LENG8, LEO1, LEPR, LEPROT, LEPROTL1, LETM1, LETM2, LETMD1, LFNG,
LGALS1, LGALS12, LGALS2, LGALS3, LGALS3BP, LGALS4, LGALS8, LGALS9, LGALSL, LGI4, LGMN, LGR4, LGR6, LHB, LHFPL1, LHFPL2, LHFPL5, LHPP, LHX1, LHX3, LHX4, LHX6, LHX9, LIAS, LIAT1,
LIFR, LIG1, LIG3, LIG4, LILRA1, LILRA2, LILRA4, LILRA5, LILRA6, LILRB1, LILRB4, LIMA1, LIMCH1, LIMD1, LIMD2, LIMK1, LIMK2, LIMS1, LIMS2, LIN28A, LIN28B, LIN37, LIN52, LIN54, LIN7A,
LIN7B, LIN7C, LIN9, LINC02693, LINC02694, LINC02898, LINC03040, LINGO1, LINS1, LIPA, LIPC, LIPE, LIPG, LIPH, LIPN, LIPT1, LIPT2, LITAF, LITAFD, LIX1, LIX1L, LLGL1, LLGL2, LLPH, LMAN1,
LMAN1L, LMAN2, LMAN2L, LMBR1, LMBR1L, LMBRD1, LMBRD2, LMCD1, LMF1, LMF2, LMLN, LMNA, LMNB1, LMNB2, LMNTD1, LMNTD2, LMO1, LMO2, LMO4, LMO7, LMO7DN, LMOD1, LMOD2, LMTK1, LMTK2,
LMTK3, LMX1A, LMX1B, LNP1, LNPEP, LNPK, LNX1, LNX2, LOC102723971, LOC102724159, LOC102724594, LOC112694756, LOC402624, LOC440313, LOC441493, LOC645967, LOC730098, LONP1, LONP2, LONRF1, LONRF3, LOX, LOXHD1, LOXL2, LOXL3,
LOXL4, LPAR1, LPAR2, LPAR3, LPAR5, LPAR6, LPCAT1, LPCAT2, LPCAT3, LPCAT4, LPGAT1, LPIN1, LPIN2, LPIN3, LPL, LPP, LPXN, LRAT, LRATD2, LRBA, LRCH1, LRCH3, LRCH4, LRCOL1, LRFN1,
LRFN3, LRFN4, LRG1, LRGUK, LRIF1, LRIG1, LRIG2, LRIG3, LRIT1, LRMDA, LRP1, LRP10, LRP11, LRP12, LRP1B, LRP2, LRP2BP, LRP3, LRP4, LRP5, LRP5L, LRP6, LRP8, LRPAP1, LRPPRC,
LRR1, LRRC1, LRRC14, LRRC15, LRRC17, LRRC2, LRRC20, LRRC23, LRRC24, LRRC25, LRRC26, LRRC27, LRRC28, LRRC3, LRRC32, LRRC34, LRRC36, LRRC37A3, LRRC37B, LRRC38, LRRC3C, LRRC4, LRRC40, LRRC41, LRRC42,
LRRC45, LRRC46, LRRC47, LRRC49, LRRC4B, LRRC4C, LRRC55, LRRC56, LRRC57, LRRC58, LRRC59, LRRC61, LRRC63, LRRC71, LRRC72, LRRC74A, LRRC75A, LRRC75B, LRRC8A, LRRC8B, LRRC8C, LRRC8D, LRRC8E, LRRCC1, LRRD1,
LRRFIP1, LRRFIP2, LRRIQ1, LRRIQ3, LRRIQ4, LRRK1, LRRK2, LRRN1, LRRN2, LRRN4, LRRTM2, LRRTM3, LRSAM1, LRTM1, LRTOMT, LRWD1, LSAMP, LSG1, LSM1, LSM10, LSM11, LSM12, LSM14A, LSM14B, LSM2,
LSM3, LSM4, LSM5, LSM6, LSM7, LSM8, LSP1, LSR, LSS, LST1, LTA4H, LTAP1, LTB4R, LTB4R2, LTBP1, LTBP2, LTBP3, LTBP4, LTBR, LTC4S, LTK, LTN1, LTO1, LTV1, LUC7L,
LUC7L2, LUC7L3, LURAP1, LURAP1L, LUZP1, LXN, LY6E, LY6G5C, LY6K, LY75, LY86, LY9, LY96, LYAR, LYL1, LYLDT1, LYN, LYNX1, LYPD1, LYPD3, LYPD5, LYPD6B, LYPLA1, LYPLA2, LYPLAL1,
LYRM1, LYRM2, LYRM4, LYRM7, LYRM9, LYSET, LYSMD1, LYSMD2, LYSMD3, LYSMD4, LYST, LYZ, LYZL2, LYZL6, LZIC, LZTFL1, LZTR1, LZTS1, LZTS2, LZTS3, M1AP, M6PR, MAB21L3, MAB21L4, MACC1,
MACF1, MACIR, MACO1, MACROD1, MACROD2, MACROH2A1, MACROH2A2, MAD1L1, MAD2L1, MAD2L1BP, MAD2L2, MADCAM1, MADD, MAEA, MAF, MAF1, MAFA, MAFB, MAFF, MAFG, MAFK, MAGED1, MAGED2, MAGEF1, MAGEH1,
MAGI1, MAGI2, MAGI3, MAGIX, MAGOH, MAGOHB, MAGT1, MAIP1, MAK, MAK16, MAL, MALL, MALRD1, MALSU1, MALT1, MAMDC4, MAML1, MAML2, MAML3, MAMSTR, MAN1A1, MAN1A2, MAN1B1, MAN1C1, MAN2A1,
MAN2A2, MAN2B1, MAN2B2, MAN2C1, MANBA, MANBAL, MANEA, MANEAL, MANF, MANSC1, MAOA, MAP1A, MAP1LC3A, MAP1LC3B, MAP1LC3B2, MAP1S, MAP2, MAP2K1, MAP2K2, MAP2K3, MAP2K4, MAP2K5, MAP2K6, MAP2K7, MAP3K1,
MAP3K10, MAP3K11, MAP3K12, MAP3K13, MAP3K14, MAP3K15, MAP3K2, MAP3K20, MAP3K21, MAP3K3, MAP3K4, MAP3K5, MAP3K6, MAP3K7, MAP3K7CL, MAP3K8, MAP3K9, MAP4, MAP4K1, MAP4K2, MAP4K3, MAP4K4, MAP4K5, MAP6, MAP6D1,
MAP7, MAP7D1, MAP7D3, MAPDA, MAPK1, MAPK10, MAPK11, MAPK12, MAPK13, MAPK14, MAPK1IP1L, MAPK3, MAPK6, MAPK7, MAPK8, MAPK8IP1, MAPK8IP2, MAPK8IP3, MAPK9, MAPKAP1, MAPKAPK2, MAPKAPK3, MAPKAPK5, MAPKBP1, MAPRE1,
MAPRE2, MAPRE3, MAPT, MARCHF1, MARCHF10, MARCHF2, MARCHF3, MARCHF4, MARCHF5, MARCHF6, MARCHF7, MARCHF8, MARCHF9, MARCKS, MARCKSL1, MARCO, MARCOL, MARF1, MARK1, MARK2, MARK3, MARK4, MARS1, MARS2, MARVELD1,
MARVELD3, MASP1, MASP2, MAST1, MAST2, MAST3, MAST4, MASTL, MAT2A, MAT2B, MATCAP1, MATCAP2, MATK, MATN1, MATN2, MATN4, MATR3, MAU2, MAVS, MAX, MAZ, MB, MB21D2, MBD1, MBD2,
MBD3, MBD3L1, MBD4, MBD5, MBD6, MBIP, MBL2, MBLAC1, MBLAC2, MBNL1, MBNL2, MBNL3, MBOAT1, MBOAT2, MBOAT4, MBOAT7, MBP, MBTD1, MBTPS1, MBTPS2, MC1R, MC4R, MC5R, MCAM, MCAT,
MCC, MCCC1, MCCC2, MCEE, MCEMP1, MCF2, MCF2L, MCF2L2, MCFD2, MCL1, MCM10, MCM2, MCM3, MCM3AP, MCM4, MCM5, MCM6, MCM7, MCM8, MCM9, MCMBP, MCMDC2, MCOLN1, MCOLN2, MCOLN3,
MCPH1, MCRIP1, MCRIP2, MCRS1, MCTP1, MCTP2, MCTS1, MCU, MCUB, MCUR1, MDC1, MDFI, MDFIC, MDGA1, MDH1, MDH1B, MDH2, MDK, MDM2, MDM4, MDN1, MDP1, ME1, ME2, ME3,
MEA1, MEAF6, MEAK7, MECOM, MECP2, MECR, MED1, MED10, MED11, MED12, MED12L, MED13, MED13L, MED14, MED15, MED16, MED17, MED18, MED19, MED20, MED21, MED22, MED23, MED24, MED25,
MED26, MED27, MED28, MED29, MED30, MED31, MED4, MED6, MED7, MED8, MED9, MEDAG, MEF2A, MEF2B, MEF2C, MEF2D, MEFV, MEGF8, MEGF9, MEI1, MEIG1, MEIOC, MEIS1, MEIS2, MEIS3,
MELK, MELTF, MEMO1, MEN1, MEOX1, MEPCE, MERTK, MESD, MEST, MET, METAP1, METAP1D, METAP2, METRN, METRNL, METTL1, METTL13, METTL14, METTL15, METTL16, METTL17, METTL18, METTL21A, METTL22, METTL23,
METTL25, METTL25B, METTL26, METTL27, METTL2A, METTL2B, METTL3, METTL4, METTL5, METTL6, METTL8, METTL9, MEX3A, MEX3B, MEX3C, MFAP1, MFAP2, MFAP3, MFAP3L, MFAP4, MFAP5, MFF, MFGE8, MFHAS1, MFN1,
MFN2, MFNG, MFRP, MFSD1, MFSD11, MFSD12, MFSD2A, MFSD2B, MFSD6, MFSD8, MGA, MGAM2, MGARP, MGAT1, MGAT2, MGAT3, MGAT4A, MGAT4B, MGAT5, MGAT5B, MGLL, MGME1, MGMT, MGP, MGRN1,
MGST1, MGST2, MGST3, MIA, MIA-RAB4B, MIA2, MIA3, MIB1, MIB2, MICAL1, MICAL2, MICAL3, MICALL1, MICALL2, MICB, MICOS10, MICOS10-NBL1, MICOS13, MICU1, MICU2, MICU3, MID1IP1, MIDEAS, MIDN, MIEF1,
MIEF2, MIEN1, MIER1, MIER2, MIER3, MIF, MIF4GD, MIGA1, MIGA2, MIIP, MILR1, MIMS1, MIMS2, MINAR1, MINDY1, MINDY2, MINDY3, MINDY4, MINK1, MINPP1, MIOS, MIPEP, MIPOL1, MIR1915HG, MIR9-1HG,
MIS12, MIS18A, MIS18BP1, MISFA, MISO1, MISP, MISP3, MITD1, MITF, MIX23, MIXL1, MKI67, MKKS, MKLN1, MKNK1, MKNK2, MKRN1, MKRN2, MKRN3, MKS1, MLANA, MLC1, MLEC, MLF1, MLF2,
MLH1, MLH3, MLIP, MLKL, MLLT1, MLLT10, MLLT11, MLLT3, MLLT6, MLNR, MLPH, MLST8, MLX, MLXIP, MLXIPL, MLYCD, MMAB, MMACHC, MMADHC, MMD, MMEL1, MMGT1, MMP1, MMP10, MMP11,
MMP13, MMP14, MMP15, MMP17, MMP19, MMP2, MMP23B, MMP24OS, MMP25, MMP28, MMP7, MMP8, MMP9, MMRN1, MMRN2, MMS19, MMS22L, MMUT, MN1, MNAT1, MND1, MNDA, MNMIP1, MNS1, MNT,
MNX1, MOAP1, MOB1A, MOB1B, MOB3A, MOB3B, MOB3C, MOB4, MOCOS, MOCS1, MOCS2, MOCS3, MOG, MOGAT1, MOGAT2, MOGAT3, MOGS, MOK, MON1A, MON1B, MON2, MORC2, MORC3, MORF4L1, MORF4L2,
MORN1, MORN2, MORN3, MORN4, MORN5, MOSMO, MOSPD1, MOSPD2, MOSPD3, MOV10, MOV10L1, MPC1, MPC2, MPDU1, MPEG1, MPG, MPHOSPH10, MPHOSPH6, MPHOSPH8, MPHOSPH9, MPI, MPIG6B, MPL, MPLKIP, MPND,
MPO, MPP1, MPP2, MPP3, MPP7, MPPE1, MPRIP, MPST, MPV17, MPV17L, MPV17L2, MPZ, MPZL1, MPZL2, MPZL3, MR1, MRAS, MRC1, MRC2, MRE11, MREG, MRFAP1, MRFAP1L1, MRGBP, MRGPRD,
MRGPRF, MRGPRX1, MRGPRX2, MRI1, MRM1, MRM2, MRM3, MRNIP, MRO, MROH1, MROH5, MROH6, MROH7, MROH8, MRPL1, MRPL10, MRPL11, MRPL12, MRPL13, MRPL14, MRPL15, MRPL16, MRPL17, MRPL18, MRPL19,
MRPL2, MRPL20, MRPL21, MRPL22, MRPL24, MRPL27, MRPL28, MRPL3, MRPL30, MRPL32, MRPL33, MRPL34, MRPL35, MRPL36, MRPL37, MRPL38, MRPL39, MRPL4, MRPL40, MRPL41, MRPL42, MRPL43, MRPL44, MRPL45, MRPL46,
MRPL47, MRPL48, MRPL49, MRPL50, MRPL51, MRPL52, MRPL53, MRPL54, MRPL55, MRPL57, MRPL58, MRPL9, MRPS10, MRPS11, MRPS12, MRPS14, MRPS15, MRPS16, MRPS17, MRPS18A, MRPS18B, MRPS18C, MRPS2, MRPS21, MRPS22,
MRPS23, MRPS24, MRPS25, MRPS26, MRPS27, MRPS28, MRPS30, MRPS31, MRPS33, MRPS34, MRPS35, MRPS5, MRPS6, MRPS7, MRPS9, MRRF, MRS2, MRTFA, MRTFB, MRTO4, MS4A14, MS4A15, MS4A3, MS4A4A, MS4A4E,
MS4A6A, MS4A6E, MS4A7, MSANTD2, MSANTD3, MSANTD4, MSC, MSH2, MSH3, MSH5, MSH6, MSI2, MSL1, MSL2, MSL3, MSLN, MSLNL, MSMO1, MSMP, MSN, MSR1, MSRA, MSRB1, MSRB2, MST1,
MST1R, MSTO1, MSX2, MT-ATP6, MT-ATP8, MT-CO1, MT-CO2, MT-CO3, MT-ND1, MT-ND2, MT-ND3, MT-ND4, MT-ND4L, MT-ND5, MT1A, MT1E, MT1F, MT1G, MT1H, MT1M, MT1X, MT2A, MT4, MTA1, MTA2,
MTA3, MTAP, MTARC1, MTARC2, MTBP, MTCH1, MTCH2, MTCL1, MTCL2, MTCP1, MTDH, MTERF1, MTERF2, MTERF3, MTERF4, MTF1, MTF2, MTFMT, MTFP1, MTFR1, MTFR1L, MTFR2, MTG1, MTG2, MTHFD1,
MTHFD1L, MTHFD2, MTHFD2L, MTHFR, MTHFS, MTHFSD, MTIF2, MTIF3, MTLN, MTM1, MTMR1, MTMR10, MTMR11, MTMR12, MTMR14, MTMR2, MTMR3, MTMR4, MTMR7, MTMR8, MTMR9, MTNAP1, MTNR1A, MTO1, MTOR,
MTPAP, MTPN, MTR, MTRES1, MTREX, MTRF1, MTRF1L, MTRFR, MTRR, MTSS1, MTSS2, MTTP, MTURN, MTUS1, MTUS2, MTX1, MTX2, MTX3, MUC1, MUC17, MUC4, MUC5B, MUCL1, MUL1, MUS81,
MUTYH, MVB12A, MVB12B, MVD, MVK, MVP, MX1, MX2, MXD1, MXD3, MXD4, MXI1, MXRA7, MYADM, MYB, MYBBP1A, MYBL1, MYBL2, MYBPC1, MYBPC2, MYBPH, MYBPHL, MYC, MYCBP, MYCBP2,
MYCBPAP, MYCL, MYCN, MYCT1, MYD88, MYDGF, MYEF2, MYEOV, MYG1, MYH10, MYH11, MYH14, MYH15, MYH9, MYL11, MYL12A, MYL12B, MYL2, MYL4, MYL5, MYL6, MYL6B, MYLIP, MYLK, MYLK3,
MYNN, MYO10, MYO15A, MYO15B, MYO16, MYO18A, MYO18B, MYO19, MYO1A, MYO1B, MYO1C, MYO1D, MYO1E, MYO1F, MYO1G, MYO1H, MYO5A, MYO5B, MYO5C, MYO7A, MYO9A, MYO9B, MYOF, MYOM1, MYOM2,
MYOM3, MYORG, MYOZ3, MYPN, MYPOP, MYRF, MYRIP, MYSM1, MZB1, MZF1, MZT1, MZT2A, MZT2B, N4BP1, N4BP2, N4BP2L1, N4BP2L2, N4BP3, NAA10, NAA15, NAA16, NAA20, NAA25, NAA30, NAA35,
NAA38, NAA40, NAA50, NAA60, NAA80, NAAA, NAALAD2, NAALADL1, NAALADL2, NAB1, NAB2, NABP1, NABP2, NACA, NACC1, NACC2, NADK, NADK2, NADSYN1, NAE1, NAF1, NAGA, NAGK, NAGLU, NAGPA,
NAIF1, NAMPT, NANOS1, NANOS2, NANOS3, NANP, NANS, NAP1L1, NAP1L4, NAPA, NAPB, NAPEPLD, NAPG, NAPRT, NAPSA, NARF, NARS1, NARS2, NASP, NAT1, NAT10, NAT14, NAT9, NATD1, NAV1,
NAV2, NAV3, NAXD, NAXE, NBAS, NBDY, NBEA, NBEAL1, NBEAL2, NBL1, NBN, NBPF1, NBPF11, NBPF12, NBPF14, NBPF19, NBPF26, NBPF3, NBPF9, NBR1, NCAM1, NCAM2, NCAPD2, NCAPD3, NCAPG,
NCAPG2, NCAPH, NCAPH2, NCBP1, NCBP2, NCBP2AS2, NCBP2L, NCBP3, NCDN, NCEH1, NCF2, NCF4, NCK1, NCKAP1, NCKAP1L, NCKAP5L, NCKIPSD, NCLN, NCMAP, NCOA1, NCOA2, NCOA3, NCOA4, NCOA5, NCOA6,
NCOA7, NCOR1, NCOR2, NCR2, NCR3, NCR3LG1, NCS1, NCSTN, NDC1, NDC80, NDE1, NDEL1, NDFIP1, NDFIP2, NDOR1, NDP, NDRG1, NDRG2, NDRG3, NDRG4, NDST1, NDST2, NDUFA10, NDUFA11, NDUFA12,
NDUFA13, NDUFA2, NDUFA3, NDUFA5, NDUFA6, NDUFA7, NDUFA8, NDUFA9, NDUFAB1, NDUFAF1, NDUFAF2, NDUFAF3, NDUFAF4, NDUFAF5, NDUFAF6, NDUFAF7, NDUFAF8, NDUFB1, NDUFB10, NDUFB11, NDUFB2, NDUFB3, NDUFB4, NDUFB5, NDUFB6,
NDUFB7, NDUFB8, NDUFB9, NDUFC1, NDUFC2, NDUFC2-KCTD14, NDUFS1, NDUFS2, NDUFS3, NDUFS4, NDUFS5, NDUFS6, NDUFS7, NDUFS8, NDUFV1, NDUFV2, NDUFV3, NECAB1, NECAB2, NECAB3, NECAP1, NECAP2, NECTIN1, NECTIN2, NECTIN3,
NEDD1, NEDD4, NEDD4L, NEDD8, NEDD8-MDP1, NEDD9, NEFH, NEFL, NEGR1, NEIL1, NEIL2, NEIL3, NEK1, NEK10, NEK11, NEK2, NEK3, NEK4, NEK5, NEK6, NEK7, NEK8, NEK9, NELFA, NELFB,
NELFCD, NELFE, NELL1, NELL2, NEMF, NEMP1, NEMP2, NENF, NEO1, NES, NET1, NETO1, NETO2, NEU1, NEU3, NEURL1, NEURL1B, NEURL2, NEURL3, NEURL4, NEUROD4, NEXN, NF1, NF2, NFAM1,
NFASC, NFAT5, NFATC1, NFATC2, NFATC2IP, NFATC3, NFATC4, NFE2, NFE2L1, NFE2L2, NFE2L3, NFIA, NFIB, NFIC, NFIL3, NFIX, NFKB1, NFKB2, NFKBIA, NFKBIB, NFKBID, NFKBIE, NFKBIL1, NFKBIZ, NFRKB,
NFS1, NFU1, NFX1, NFXL1, NFYA, NFYB, NFYC, NGDN, NGEF, NGFR, NGLY1, NGRN, NHEJ1, NHERF1, NHERF2, NHLH1, NHLH2, NHLRC1, NHLRC2, NHLRC3, NHLRC4, NHP2, NHS, NHSL1, NHSL2,
NHSL3, NIBAN1, NIBAN2, NIBAN3, NICN1, NICOL1, NID1, NID2, NIF3L1, NIFK, NIM1K, NIN, NINJ1, NINJ2, NIP7, NIPA1, NIPA2, NIPAL1, NIPAL2, NIPAL3, NIPBL, NIPSNAP1, NIPSNAP2, NIPSNAP3A, NIPSNAP3B,
NISCH, NIT1, NIT2, NKAIN1, NKAIN2, NKAIN4, NKAP, NKAPD1, NKAPL, NKD1, NKD2, NKG7, NKIRAS1, NKIRAS2, NKPD1, NKRF, NKTR, NKX1-1, NKX2-1, NKX2-3, NKX2-8, NKX6-1, NKX6-2, NKX6-3, NLE1,
NLGN1, NLGN2, NLGN3, NLK, NLN, NLRC3, NLRC4, NLRC5, NLRP1, NLRP12, NLRP2, NLRP3, NLRP6, NLRX1, NMB, NMD3, NME1, NME2, NME3, NME4, NME5, NME6, NME7, NME9, NMI,
NMNAT1, NMNAT2, NMNAT3, NMRAL1, NMRK1, NMT1, NMT2, NMU, NMUR1, NNMT, NNT, NOA1, NOAZFP, NOB1, NOC2L, NOC3L, NOC4L, NOCT, NOD1, NOD2, NOG, NOL10, NOL11, NOL12, NOL3,
NOL4L, NOL6, NOL7, NOL8, NOL9, NOLC1, NOM1, NOMO1, NOMO2, NOMO3, NONO, NOP10, NOP14, NOP16, NOP2, NOP53, NOP56, NOP58, NOP9, NOPCHAP1, NOS1AP, NOS2, NOS3, NOSIP, NOSTRIN,
NOTCH1, NOTCH2, NOTCH2NLA, NOTCH3, NOTUM, NOX1, NOX4, NOX5, NOXA1, NOXO1, NPAS1, NPAS3, NPAT, NPBWR2, NPC1, NPC2, NPDC1, NPEPL1, NPEPPS, NPFF, NPFFR1, NPHP1, NPHP3, NPHP4, NPHS1,
NPIPB2, NPIPB8, NPL, NPLOC4, NPM1, NPM2, NPM3, NPPB, NPPC, NPR1, NPR2, NPR3, NPRL2, NPRL3, NPTN, NPTX1, NPW, NPY5R, NQO1, NQO2, NR0B2, NR1D1, NR1D2, NR1H2, NR1H3,
NR1H4, NR2C1, NR2C2, NR2C2AP, NR2F1, NR2F2, NR2F6, NR3C1, NR3C2, NR4A1, NR4A2, NR4A3, NR6A1, NRARP, NRAS, NRBF2, NRBP1, NRBP2, NRCAM, NRDC, NRDE2, NREP, NRF1, NRG1, NRG2,
NRG3, NRG4, NRGN, NRIP1, NRL, NRM, NRN1, NRN1L, NRP1, NRP2, NRROS, NRSN1, NRSN2, NRTN, NRXN1, NRXN2, NRXN3, NSA2, NSD1, NSD2, NSD3, NSDHL, NSFL1C, NSG1, NSG2,
NSL1, NSMAF, NSMCE1, NSMCE2, NSMCE3, NSMCE4A, NSMF, NSRP1, NSUN2, NSUN3, NSUN4, NSUN5, NSUN6, NT5C, NT5C2, NT5C3A, NT5C3B, NT5DC1, NT5DC2, NT5DC3, NT5DC4, NT5E, NT5M, NTAN1, NTAQ1,
NTF3, NTF4, NTHL1, NTMT1, NTN1, NTN4, NTNG2, NTPCR, NTRK1, NTS, NUAK1, NUAK2, NUB1, NUBP1, NUBP2, NUBPL, NUCB1, NUCB2, NUCKS1, NUCLEOLIN, NUDC, NUDCD1, NUDCD2, NUDCD3, NUDT1,
NUDT11, NUDT12, NUDT13, NUDT14, NUDT15, NUDT16, NUDT16L1, NUDT17, NUDT18, NUDT19, NUDT2, NUDT21, NUDT22, NUDT3, NUDT4, NUDT4B, NUDT5, NUDT6, NUDT7, NUDT8, NUDT9, NUF2, NUFIP1, NUFIP2, NUMA1,
NUMB, NUMBL, NUP107, NUP133, NUP153, NUP155, NUP160, NUP188, NUP205, NUP210, NUP210L, NUP214, NUP35, NUP37, NUP42, NUP43, NUP50, NUP54, NUP58, NUP62, NUP62CL, NUP85, NUP88, NUP93, NUP98,
NUPR1, NUS1, NUSAP1, NUTF2, NUTM1, NVL, NWD2, NXF1, NXF3, NXN, NXPE3, NXPH3, NXPH4, NXT1, NXT2, NYAP1, NYNRIN, OAF, OARD1, OAS1, OAS2, OAS3, OASL, OAT, OAZ1,
OAZ2, OAZ3, OBI1, OBP2A, OBP2B, OBSCN, OBSCN-AS1, OBSL1, OCC1, OCEL1, OCIAD1, OCIAD2, OCRL, OCSTAMP, ODAD1, ODAD2, ODAD3, ODAD4, ODAM, ODC1, ODF1, ODF2, ODF2L, ODR4, OFCC1,
OFD1, OGA, OGDH, OGDHL, OGFOD1, OGFOD2, OGFOD3, OGFR, OGFRL1, OGG1, OGN, OGT, OIP5, OLA1, OLAH, OLFM1, OLFM2, OLFM3, OLFML1, OLFML2B, OLFML3, OLIG1, OLIG2, OLR1, OMA1,
OMD, OMG, ONECUT2, OOSP3, OPA1, OPA3, OPALIN, OPHN1, OPLAH, OPN3, OPRD1, OPRL1, OPRM1, OPTN, OR10A2, OR10H2, OR10J1, OR10J3, OR1E2, OR1N2, OR2AG2, OR2I1, OR2L13, OR4D9, OR4X1,
OR51D1, OR52K1, OR5C1, OR6J1, OR6S1, OR7G3, OR9G1, OR9Q1, OR9Q2, ORAI1, ORAI2, ORAI3, ORC1, ORC2, ORC3, ORC4, ORC5, ORC6, ORMDL1, ORMDL2, ORMDL3, OS9, OSBP, OSBP2, OSBPL10,
OSBPL11, OSBPL1A, OSBPL2, OSBPL3, OSBPL5, OSBPL6, OSBPL7, OSBPL8, OSBPL9, OSCAR, OSCP1, OSER1, OSGEP, OSGEPL1, OSGIN1, OSGIN2, OSM, OSMR, OSR2, OST4, OSTC, OSTF1, OSTM1, OTOA, OTOF,
OTOG, OTOP2, OTUB1, OTUB2, OTUD1, OTUD3, OTUD4, OTUD5, OTUD6B, OTUD7A, OTUD7B, OTULIN, OTULINL, OTX1, OVCA2, OVOL3, OXA1L, OXCT1, OXER1, OXLD1, OXNAD1, OXR1, OXSM, OXSR1, OXTR,
P2RX1, P2RX2, P2RX4, P2RX5, P2RX6, P2RX7, P2RY1, P2RY11, P2RY12, P2RY13, P2RY14, P2RY2, P2RY6, P2RY8, P3H1, P3H2, P3H3, P3H4, P4HA1, P4HA2, P4HA3, P4HB, P4HTM, PA2G4, PAAF1,
PAAT, PABIR1, PABIR2, PABIR3, PABPC1, PABPC1L, PABPC4, PABPC4L, PABPN1, PACC1, PACRG, PACRGL, PACS1, PACS2, PACSIN1, PACSIN2, PACSIN3, PADI1, PADI2, PADI4, PAEP, PAF1, PAFAH1B1, PAFAH1B2, PAFAH1B3,
PAFAH2, PAG1, PAGR1, PAH, PAICS, PAIP1, PAIP2, PAIP2B, PAK1, PAK1IP1, PAK2, PAK4, PAK6, PALB2, PALD1, PALLD, PALM, PALM2AKAP2, PALM3, PALMD, PALS1, PALS2, PAM, PAM16, PAN2,
PAN3, PANK1, PANK2, PANK3, PANK4, PANO1, PANX1, PANX2, PAOX, PAPLN, PAPOLA, PAPOLG, PAPPA, PAPPA2, PAPSS1, PAPSS2, PAQR3, PAQR4, PAQR5, PAQR7, PAQR8, PAQR9, PARD3, PARD3B, PARD6A,
PARD6B, PARD6G, PARG, PARK7, PARL, PARM1, PARN, PARP1, PARP10, PARP11, PARP12, PARP14, PARP15, PARP16, PARP2, PARP3, PARP4, PARP6, PARP8, PARP9, PARPBP, PARS2, PARVB, PARVG, PASK,
PATJ, PATL1, PATL2, PATZ1, PAWR, PAX1, PAX5, PAX6, PAX9, PAXBP1, PAXIP1, PAXX, PBDC1, PBK, PBLD, PBRM1, PBX1, PBX2, PBX3, PBX4, PBXIP1, PC, PCBD1, PCBD2, PCBP1,
PCBP2, PCBP3, PCBP4, PCCA, PCCB, PCDH1, PCDH10, PCDH15, PCDH9, PCDHA2, PCDHB2, PCDHB7, PCDHGA10, PCDHGA11, PCDHGA12, PCDHGA7, PCDHGB1, PCDHGB6, PCDHGB7, PCED1A, PCED1B, PCF11, PCGF1, PCGF2, PCGF3,
PCGF5, PCGF6, PCID2, PCIF1, PCK1, PCK2, PCLAF, PCLO, PCM1, PCMT1, PCMTD1, PCMTD2, PCNA, PCNP, PCNT, PCNX1, PCNX2, PCNX3, PCNX4, PCOLCE, PCOLCE2, PCP4, PCSK1, PCSK2, PCSK4,
PCSK5, PCSK7, PCSK9, PCTP, PCYOX1, PCYOX1L, PCYT1A, PCYT1B, PCYT2, PDAP1, PDCD1, PDCD10, PDCD11, PDCD1LG2, PDCD2, PDCD2L, PDCD4, PDCD5, PDCD6, PDCD6IP, PDCD7, PDCL, PDCL2, PDCL3, PDE10A,
PDE11A, PDE12, PDE1B, PDE2A, PDE3A, PDE3B, PDE4A, PDE4B, PDE4C, PDE4D, PDE5A, PDE6B, PDE6D, PDE7A, PDE7B, PDE8A, PDE9A, PDF, PDGFA, PDGFB, PDGFC, PDGFD, PDGFRA, PDGFRB, PDHA1,
PDHB, PDHX, PDIA2, PDIA3, PDIA4, PDIA5, PDIA6, PDIK1L, PDK1, PDK2, PDK3, PDK4, PDLIM1, PDLIM2, PDLIM3, PDLIM5, PDLIM7, PDP1, PDP2, PDPK1, PDPR, PDRG1, PDS5A, PDS5B, PDSS1,
PDSS2, PDXDC1, PDXK, PDXP, PDZD11, PDZD2, PDZD7, PDZD8, PDZD9, PDZK1IP1, PDZRN3, PEA15, PEAK1, PEAK3, PEAR1, PEBP1, PEBP4, PECAM1, PECR, PEDS1, PEDS1-UBE2V1, PEF1, PEG10, PELI1, PELI2,
PELI3, PELO, PELP1, PEMT, PENK, PEPD, PER1, PER2, PER3, PERM1, PERP, PES1, PET100, PET117, PEX1, PEX10, PEX11A, PEX11B, PEX11G, PEX12, PEX13, PEX14, PEX16, PEX19, PEX2,
PEX26, PEX3, PEX39, PEX5, PEX5L, PEX6, PEX7, PFAS, PFDN1, PFDN2, PFDN4, PFDN5, PFDN6, PFKFB1, PFKFB2, PFKFB3, PFKFB4, PFKL, PFKM, PFKP, PFN1, PFN2, PFN4, PGA3, PGAM1,
PGAM5, PGAP1, PGAP2, PGAP3, PGAP4, PGAP6, PGBD1, PGBD2, PGBD3, PGBD4, PGBD5, PGC, PGD, PGF, PGGHG, PGGT1B, PGK1, PGLS, PGLYRP2, PGM1, PGM2, PGM2L1, PGM3, PGM5, PGP,
PGPEP1, PGRMC1, PGRMC2, PGS1, PHACTR1, PHACTR2, PHACTR3, PHACTR4, PHAF1, PHAX, PHB1, PHB2, PHC1, PHC2, PHC3, PHETA1, PHF1, PHF10, PHF11, PHF12, PHF13, PHF14, PHF19, PHF2, PHF20,
PHF20L1, PHF21A, PHF21B, PHF23, PHF3, PHF5A, PHF6, PHF7, PHF8, PHGDH, PHIP, PHKA1, PHKA2, PHKB, PHKG2, PHLDA1, PHLDA2, PHLDA3, PHLDB1, PHLDB2, PHLDB3, PHLPP1, PHLPP2, PHOSPHO1, PHOSPHO2,
PHOX2B, PHPT1, PHRF1, PHTF1, PHTF2, PHYH, PHYHIP, PHYKPL, PI16, PI3, PI4K2A, PI4K2B, PI4KA, PI4KB, PIAS1, PIAS2, PIAS3, PIAS4, PIBF1, PICALM, PICK1, PIDD1, PIERCE1, PIERCE2, PIEZO1,
PIEZO2, PIF1, PIGA, PIGB, PIGBOS1, PIGC, PIGF, PIGG, PIGH, PIGK, PIGL, PIGM, PIGN, PIGO, PIGP, PIGQ, PIGS, PIGT, PIGU, PIGV, PIGW, PIGX, PIGY, PIGZ, PIH1D1
